Organism: Canis lupus familiaris
Source: Gene Ontology annotations
Aspect: biological process
Evidence codes: IEA electronic annotation

Genes annotated directly (2):
- DCAF13 (DDB1 and CUL4 associated factor 13): involved in, IEA
- KMT2D (lysine methyltransferase 2D): involved in, IEA

GO term: oocyte growth
The developmental growth process in which an oocyte irreversibly increases in size over time by accretion and biosynthetic production of matter similar to that already present.
Identifier: GO:0001555
Parent terms: is a developmental process involved in reproduction; is a developmental cell growth; part of oocyte development
